Organism: Rattus norvegicus
Source: PathWhiz, Enrichment Map gene sets
Note: members projected from human orthologs

Genes (35):
Dld, Aco1, Pfkl, Dlst, Glud1, Pgam2, Hk2, Idh3a, Sdhb, Pgk1, Pdhb, Tkt, Cs, Mpc1, Sdhc, Mdh1, Idh1, Eno1, Taldo1, Slc1a3, Sdha, Pklr, Dhtkd1, Slc16a1, Pkm,
Rpia, Gls, Fh, Gpi, Aco2, Dlat, Suclg1, G6pd, Idh3b, Sdhd

Pathway: Warburg Effect
Identifier: PW088382
